GO term: positive regulation of CD8-positive, alpha-beta T cell activation
Species: Rattus norvegicus
Database: Gene Ontology annotations
Description: Any process that activates or increases the frequency, rate or extent of CD8-positive, alpha-beta T cell activation.
Identifier: GO:2001187
Parent terms: is a positive regulation of alpha-beta T cell activation; is a regulation of CD8-positive, alpha-beta T cell activation
Regulates: positively regulates CD8-positive, alpha-beta T cell activation
Child terms with annotated genes: positive regulation of CD8-positive, alpha-beta T cell differentiation (5); positive regulation of CD8-positive, alpha-beta T cell proliferation (4)
Aspect: biological process
Evidence codes: ISO sequence orthology

Genes annotated directly (2):
- RT1-CE16 (RT1 class I, locus CE16): involved in, ISO
- RT1-A2 (RT1 class Ia, locus A2): involved in, ISO

Further genes annotated to more specific terms (7):
Runx3, Runx1, Nckap1l, Ptpn22, Cbfb, Lilrb4, Xcl1
